positive regulation of defense response
Homo sapiens, Harmonizome dataset GO Biological Process Annotations 2023

Any process that activates or increases the frequency, rate or extent of a defense response. (Gene Ontology, GO_0031349)

Link: http://amigo.geneontology.org/amigo/term/GO_0031349
Set type: biological process
Association: gene-biological process associations from curated gene annotations
Measurement: association by literature curation

Genes (125):
- EMILIN1 (elastin microfibril interfacer 1)
- AGT (angiotensinogen)
- TLR8 (toll like receptor 8)
- S100A8 (S100 calcium binding protein A8)
- MEFV (MEFV innate immunity regulator, pyrin)
- TRIM56 (tripartite motif containing 56)
- SLC15A4 (solute carrier family 15 member 4)
- TNFSF4 (TNF superfamily member 4)
- FADD (Fas associated via death domain)
- IL33 (interleukin 33)
- IL23A (interleukin 23 subunit alpha)
- SH2D1B (SH2 domain containing 1B)
- TLR3 (toll like receptor 3)
- NFKBIZ (NFKB inhibitor zeta)
- IFNB1 (interferon beta 1)
- TNF (tumor necrosis factor)
- RIPK1 (receptor interacting serine/threonine kinase 1)
- CCN4 (cellular communication network factor 4)
- RIOK3 (RIO kinase 3)
- EMILIN2 (elastin microfibril interfacer 2)
- PLA2G2A (phospholipase A2 group IIA)
- POLR3C (RNA polymerase III subunit C)
- CAMK2N1 (calcium/calmodulin dependent protein kinase II inhibitor 1)
- NLRP6 (NLR family pyrin domain containing 6)
- GRN (granulin precursor)
- MEF2C (myocyte enhancer factor 2C)
- PLSCR1 (phospholipid scramblase 1)
- GRP (gastrin releasing peptide)
- NLRP3 (NLR family pyrin domain containing 3)
- PLA2G7 (phospholipase A2 group VII)
- IRGM (immunity related GTPase M)
- SERPINE1 (serpin family E member 1)
- IFNK (interferon kappa)
- TLR4 (toll like receptor 4)
- CCL1 (C-C motif chemokine ligand 1)
- IGF2BP1 (insulin like growth factor 2 mRNA binding protein 1)
- LGALS1 (galectin 1)
- SIGLEC16 (sialic acid binding Ig like lectin 16 (gene/pseudogene))
- TSLP (thymic stromal lymphopoietin)
- POLR3G (RNA polymerase III subunit G)
- POLR3F (RNA polymerase III subunit F)
- NAIP (NLR family apoptosis inhibitory protein)
- IL1B (interleukin 1 beta)
- NKG7 (natural killer cell granule protein 7)
- OSM (oncostatin M)
- WNT5A (Wnt family member 5A)
- TRADD (TNFRSF1A associated via death domain)
- AKIRIN2 (akirin 2)
- PDCD4 (programmed cell death 4)
- MAPK13 (mitogen-activated protein kinase 13)
- POLR3B (RNA polymerase III subunit B)
- FPR2 (formyl peptide receptor 2)
- TIRAP (TIR domain containing adaptor protein)
- CCR2 (C-C motif chemokine receptor 2)
- GPR4 (G protein-coupled receptor 4)
- ZP3 (zona pellucida glycoprotein 3)
- CASP1 (caspase 1)
- IL16 (interleukin 16)
- IFNG (interferon gamma)
- NFKBIA (NFKB inhibitor alpha)
- TNIP1 (TNFAIP3 interacting protein 1)
- CEBPA (CCAAT enhancer binding protein alpha)
- SETD4 (SET domain containing 4)
- IL15 (interleukin 15)
- AIM2 (absent in melanoma 2)
- MDK (midkine)
- CASP4 (caspase 4)
- LRSAM1 (leucine rich repeat and sterile alpha motif containing 1)
- MMRN2 (multimerin 2)
- NLRP1 (NLR family pyrin domain containing 1)
- ABCC1 (ATP binding cassette subfamily C member 1 (ABCC1 blood group))
- SNCA (synuclein alpha)
- PYCARD (PYD and CARD domain containing)
- DHX9 (DExH-box helicase 9)
- FEM1A (fem-1 homolog A)
- CCL3 (C-C motif chemokine ligand 3)
- AGTR1 (angiotensin II receptor type 1)
- PDE2A (phosphodiesterase 2A)
- LILRP2 (leukocyte immunoglobulin-like receptor pseudogene 2)
- TLR2 (toll like receptor 2)
- HYAL2 (hyaluronidase 2)
- PTGER4 (prostaglandin E receptor 4)
- OPTN (optineurin)
- CX3CL1 (C-X3-C motif chemokine ligand 1)
- GPSM3 (G protein signaling modulator 3)
- IL17RA (interleukin 17 receptor A)
- EREG (epiregulin)
- NLRP10 (NLR family pyrin domain containing 10)
- GRPR (gastrin releasing peptide receptor)
- DEFB114 (defensin beta 114)
- S100A9 (S100 calcium binding protein A9)
- IFI35 (interferon induced protein 35)
- GBP5 (guanylate binding protein 5)
- RNF31 (ring finger protein 31)
- IL18 (interleukin 18)
- ETS1 (ETS proto-oncogene 1, transcription factor)
- APP (amyloid beta precursor protein)
- IL21 (interleukin 21)
- S100A12 (S100 calcium binding protein A12)
- NPAS2 (neuronal PAS domain protein 2)
- RNF185 (ring finger protein 185)
- CD1D (CD1d molecule)
- ADAM8 (ADAM metallopeptidase domain 8)
- NLRC4 (NLR family CARD domain containing 4)
- POLR3D (RNA polymerase III subunit D)
- MYO1C (myosin IC)
- CCL5 (C-C motif chemokine ligand 5)
- GSDMD (gasdermin D)
- NAPEPLD (N-acyl phosphatidylethanolamine phospholipase D)
- IL12B (interleukin 12B)
- IL2 (interleukin 2)
- TNFRSF1A (TNF receptor superfamily member 1A)
- NINJ1 (ninjurin 1)
- LCP1 (lymphocyte cytosolic protein 1)
- LGALS2 (galectin 2)
- DDT (D-dopachrome tautomerase)
- TASL (TLR adaptor interacting with endolysosomal SLC15A4)
- ACOD1 (aconitate decarboxylase 1)
- NLRP12 (NLR family pyrin domain containing 12)
- CYBA (cytochrome b-245 alpha chain)
- TLR7 (toll like receptor 7)
- MGST2 (microsomal glutathione S-transferase 2)
- TLR9 (toll like receptor 9)
- CD47 (CD47 molecule)
- GPRC5B (G protein-coupled receptor class C group 5 member B)
